Set: 14737112-Table2
Species: Homo sapiens
Database: Harmonizome dataset GeneSigDB Published Gene Signatures
Study: PMID:14737112
Link: http://genesigdb.org/genesigdb/signaturedetail.jsp?signatureId=14737112-Table2
Set type: PubMedID
Association: gene-PubMedID associations by PubMedID of publication reporting gene signature
Measurement: association by data aggregation

Genes (15):
- DHCR7 (7-dehydrocholesterol reductase)
- CAV2 (caveolin 2)
- MVD (mevalonate diphosphate decarboxylase)
- IDI1 (isopentenyl-diphosphate delta isomerase 1)
- ESR1 (estrogen receptor 1)
- PPARG (peroxisome proliferator activated receptor gamma)
- KITLG (KIT ligand)
- SHC1 (SHC adaptor protein 1)
- STAT3 (signal transducer and activator of transcription 3)
- MVK (mevalonate kinase)
- INSIG1 (insulin induced gene 1)
- HMGCR (3-hydroxy-3-methylglutaryl-CoA reductase)
- CAV1 (caveolin 1)
- KIT (KIT proto-oncogene, receptor tyrosine kinase)
- ELK1 (ETS transcription factor ELK1)
